Therapeutic Target Database, clinical trial target

Drugs by highest clinical status
Phase 2: CL-316,243 (inducer)

Function: UCP are mitochondrial transporter proteins that create proton leaks across the inner mitochondrial membrane, thus uncoupling oxidative phosphorylation. As a result, energy is dissipated in the form of heat. May play a role in the modulation of tissue respiratory control. Participates in thermogenesis and energy balance.
Class: Mitochondrial carrier
Synonyms: UCP 3; Solute carrier family 25 member 9; SLC25A9
Gene: UCP3
Target: Mitochondrial uncoupling protein 3 (UCP3)
